NB5
Homo sapiens, Harmonizome dataset Sanger Dependency Map Cancer Cell Line Proteomics

cell line derived from Neuroblastoma Metastasis (Cell Model Passports, SIDM00254)

Link: https://cellmodelpassports.sanger.ac.uk/passports/SIDM00254
Set type: cell line
Association: gene-cell line associations by differential expression of genes across cell lines
Measurement: protein expression by mass spectrometry

Higher abundance (100):
AAMDC, ABI2, ADD1, ANAPC4, ARHGAP26, ASL, BDH2, BID, BIN1, C8orf88, CAP2, CASP3, CCDC124, CDIPT, CDK5, CFDP1, COQ3, CSN3, CSNK1E, DAB2IP, DCBLD1, DCTN6, DDAH2, DDX1, DDX55,
DNM1L, DNMT3B, DPYSL3, ELAVL2, EML4, ENAH, EVC2, FBRSL1, FHL1, FKBP3, FKBP7, FRMD4A, GPR179, GPR50, GPT2, H1-1, HOMER3, IQGAP2, ISOC1, ISYNA1, ITGA1, KIF21A, LOC105378759, LSM3, LSM4,
MFN1, MORC2, MPST, MSRB2, NBAS, NCS1, NECAB2, NLN, NME4, NOP53, NSUN4, NTMT1, NTPCR, OSGEPL1, OXLD1, PAK1, PCDHGB7, PDLIM5, PFDN4, PIK3R2, PPP1R14B, PPP3CA, PRKCA, PRR3, PSMC3IP,
PSPH, PTPRK, RIPK2, RNF5, RPAP1, SAMD4B, SCARB2, SCARF2, SEPHS1P7, SH3PXD2B, SLAIN2, SNCG, STX2, SYMPK, TP53BP1, TP53I3, TRUB1, TSPAN3, UBAP2, USP21, VPS37A, YIPF1, ZC3HAV1L, ZFC3H1, ZNF346

Lower abundance (98):
- KIR2DS3 (killer cell immunoglobulin like receptor, two Ig domains and short cytoplasmic tail 3)
- IPO11 (importin 11)
- CDON (cell adhesion associated, oncogene regulated)
- UBE2J1 (ubiquitin conjugating enzyme E2 J1)
- SACK1H (scaffolding CK1 anchoring protein H)
- IRF3 (interferon regulatory factor 3)
- NT5DC1 (5'-nucleotidase domain containing 1)
- KIF20A (kinesin family member 20A)
- SF3A3 (splicing factor 3a subunit 3)
- UBTF (upstream binding transcription factor)
- MRPS16 (mitochondrial ribosomal protein S16)
- MIR513A1 (microRNA 513a-1)
- BRD2 (bromodomain containing 2)
- LRRC41 (leucine rich repeat containing 41)
- NOP58 (NOP58 ribonucleoprotein)
- TMEM165 (transmembrane protein 165)
- RAP2C (RAP2C, member of RAS oncogene family)
- MIMS2 (mitochondrial inner membrane structural 2)
- NCDN (neurochondrin)
- KIAA1671 (KIAA1671)
- SNRNP40 (small nuclear ribonucleoprotein U5 subunit 40)
- FBL (fibrillarin rRNA 2'-O-methyltransferase)
- FDX1 (ferredoxin 1)
- CEPT1 (choline/ethanolamine phosphotransferase 1)
- LOC646626
- MYOF (myoferlin)
- FKBP15 (FKBP prolyl isomerase family member 15)
- ATAD3A (ATPase family AAA domain containing 3A)
- RAD21 (RAD21 cohesin complex component)
- PHC3 (polyhomeotic homolog 3)
- RCC1 (regulator of chromosome condensation 1)
- STXBP3 (syntaxin binding protein 3)
- RASA1 (RAS p21 protein activator 1)
- COX7C (cytochrome c oxidase subunit 7C)
- NDUFAF1 (NADH:ubiquinone oxidoreductase complex assembly factor 1)
- BLM (BLM RecQ like helicase)
- BACC1 (BPTF associated chromatin complex component 1)
- AMOT (angiomotin)
- LCN2 (lipocalin 2)
- ITPK1 (inositol-tetrakisphosphate 1-kinase)
- GNB1 (G protein subunit beta 1)
- KDM5B (lysine demethylase 5B)
- IGHVII-60-1 (immunoglobulin heavy variable (II)-60-1 (pseudogene))
- AP1G2 (adaptor related protein complex 1 subunit gamma 2)
- ELAVL3 (ELAV like RNA binding protein 3)
- ZNF148 (zinc finger protein 148)
- DACT3 (dishevelled binding antagonist of beta catenin 3)
- TCIRG1 (T cell immune regulator 1, ATPase H+ transporting V0 subunit a3)
- EVL (Enah/Vasp-like)
- MTURN (maturin, neural progenitor differentiation regulator homolog)
- SRSF4 (serine and arginine rich splicing factor 4)
- WDR26 (WD repeat domain 26)
- IKZF2 (IKAROS family zinc finger 2)
- PPP1R21 (protein phosphatase 1 regulatory subunit 21)
- HNRNPUL1 (heterogeneous nuclear ribonucleoprotein U like 1)
- SDHB (succinate dehydrogenase complex iron sulfur subunit B)
- ANKRD54 (ankyrin repeat domain 54)
- WRAP53 (WD repeat containing antisense to TP53)
- CHCHD1 (coiled-coil-helix-coiled-coil-helix domain containing 1)
- TTL (tubulin tyrosine ligase)
- RANBP9 (RAN binding protein 9)
- ACSF3 (acyl-CoA synthetase family member 3)
- NRP1 (neuropilin 1)
- FABP5P11 (fatty acid binding protein 5 pseudogene 11)
- AGO1 (argonaute RISC component 1)
- CNOT6L (CCR4-NOT transcription complex subunit 6 like)
- MKI67 (marker of proliferation Ki-67)
- SUMF2 (sulfatase modifying factor 2)
- PIK3AP1 (phosphoinositide-3-kinase adaptor protein 1)
- ACAA1 (acetyl-CoA acyltransferase 1)
- TICRR (TOPBP1 interacting checkpoint and replication regulator)
- FNDC3B (fibronectin type III domain containing 3B)
- CNOT4 (CCR4-NOT transcription complex subunit 4)
- HP1BP3 (heterochromatin protein 1 binding protein 3)
- OGDH (oxoglutarate dehydrogenase)
- YBX2 (Y-box binding protein 2)
- ABCD3 (ATP binding cassette subfamily D member 3)
- LAS1L (LAS1 like ribosome biogenesis factor)
- IRAK1 (interleukin 1 receptor associated kinase 1)
- HACL1 (2-hydroxyacyl-CoA lyase 1)
- PPP4C (protein phosphatase 4 catalytic subunit)
- CCDC97 (coiled-coil domain containing 97)
- HSPG2 (heparan sulfate proteoglycan 2)
- ZBTB7B (zinc finger and BTB domain containing 7B)
- DHRS1 (dehydrogenase/reductase 1)
- C12orf75 (chromosome 12 open reading frame 75)
- XPO6 (exportin 6)
- RBSN (rabenosyn, RAB effector)
- BCAR1 (BCAR1 scaffold protein, Cas family member)
- GYS2 (glycogen synthase 2)
- MPP1 (MAGUK p55 scaffold protein 1)
- MBNL1 (muscleblind like splicing regulator 1)
- ETFB (electron transfer flavoprotein subunit beta)
- TIMM22 (translocase of inner mitochondrial membrane 22)
- PITPNA (phosphatidylinositol transfer protein alpha)
- NDC80 (NDC80 kinetochore complex component)
- AP1AR (adaptor related protein complex 1 associated regulatory protein)
- STAG2 (STAG2 cohesin complex component)
